basal dendrite morphogenesis
Sus scrofa, Gene Ontology annotations

The process in which the anatomical structures of a basal dendrite are generated and organized.

Identifier: GO:0150019
Parent terms: is a dendrite morphogenesis; part of basal dendrite development
Child terms with annotated genes: basal dendrite arborization (2)
Aspect: biological process
Evidence codes: IEA electronic annotation

Genes annotated directly (1):
- TAOK2 (TAO kinase 2): involved in, IEA

Further genes annotated to more specific terms (1):
NRP1
